Transcription factor: ZNF557 (zinc finger protein 557)
Species: Homo sapiens
Database: TransmiR v3, ChIP-seq

Level 1: binding at a predicted promoter (4):
hsa-mir-7-3, hsa-mir-153-1, hsa-mir-12136, hsa-mir-4793

Level 2: binding at a promoter supported by high-throughput data (1):
hsa-mir-4485
